Disease: autosomal dominant intellectual developmental disorder 50
Species: Rattus norvegicus
Database: Rat Genome Database disease ontology annotations
Description: An autosomal dominant intellectual developmental disorder that has material basis in heterozygous mutation in the NAA15 gene on chromosome 4q31.
Identifier: DOID:0080233
Synonyms: autosomal dominant intellectual developmental disorder-50 with behavioral abnormalities; autosomal dominant mental retardation 50; INTELLECTUAL DISABILITY, AUTOSOMAL DOMINANT 50; MRD50; NAA15-RELATED DISORDER
Parent terms: is a autosomal dominant intellectual developmental disorder
Evidence codes: ISO sequence orthology

Genes annotated directly (1):
- Naa15 (N(alpha)-acetyltransferase 15, NatA auxiliary subunit): ISO from OMIM; ISO from ClinVar PMID:23665959
